Set: BLOOD MODULE 3 1 INTERFERON INDUCIBLE
Species: Homo sapiens
Database: SignatureDB (Staudt laboratory)

Genes (93):
ADAR, AGRN, ANKRD22, BST2, SHFL, C1GALT1, RTCB, CACNA1A, CHMP5, CMPK2, CXCL10, RIGI, DDX60, DDX60L, DTX3L, EIF2AK2, EPSTI1, ETV7, FBXO6, CMTR1, GBP1, GCH1, GTPBP1, HERC5, HERC6, IFI35, IFI44, IFI44L, IFI6, IFIH1, IFIT2, IFIT3, IFITM1, IFITM2, IFITM3, IL15RA, IRF7, IRF9, ISG15, KLHDC7B, LAP3, LGALS3BP, LY6E, MT1X, MX1, MX2, NCOA7, NMI, NT5C3A, OAS1, OAS2, OAS3, OASL, CIMAP1B, PARP12, PARP14, PARP9, PGAP1, PHF11, PLAC8, PLSCR1, PML, PNPT1, PPM1K, HELZ2, RAB8A, RNF213, RSAD2, SAMD4A, SAMD9, SAMD9L, SERPING1, SHISA5, SIGLEC1, SP100, SP110, SPATS2L, STAT1, STAT2, TAP1, TAP2, TDRD7, TNFSF10, TRAFD1, TREX1, TRIM22, TRIM25, TRIM5, UBE2L6, VRK2, XAF1, ZBP1, ZNFX1
